Gene list: hsa-miR-4268
Species: Homo sapiens
Database: Harmonizome dataset TargetScan Predicted Conserved microRNA Targets
Link: http://www.targetscan.org/cgi-bin/targetscan/vert_70/targetscan.cgi?mirg=hsa-miR-4268
Set type: microRNA
Association: target gene-microRNA associations predicted using conserved miRNA seed sequences
Measurement: association by computational motif search

Genes (210):
SCAF8, PAFAH1B2, AP4E1, MYCN, UBE2K, GTF2E2, SLC46A1, DNAJC5G, STAG1, SESN3, MECOM, ATL2, SHROOM1, CIAO1, PRRX1, SGSM2, COL6A6, LIN28A, KRT31, EFTUD2, CNTFR, CSMD3, UNC119, RAB6B, NNAT,
APBB1, NATD1, SEZ6, KIAA1549L, CLYBL, PLPBP, LETMD1, TANGO6, DLX3, N4BP3, EGLN2, MED20, NOTCH2NLA, MPZL1, ARF5, MSMO1, SLC9A5, PCGF2, B4GALT2, MAPK12, FHIP2B, CSGALNACT1, MAPKAPK2, SP2, BIN2,
NPAS3, CAMK2G, TASL, LPCAT3, PRPH2, USP22, PAPOLG, NRXN2, HRH1, HOXB6, ZDHHC17, DUSP6, FBXL19, RMP64, NOX4, PBX1, ZMIZ1, ZBTB7A, MYRF, ARSI, MAP3K20, CDH13, STAT3, C15orf32, SLC17A9,
ARNT, IQSEC2, SOX12, BCL2L1, HDGF, TMEM260, DMP1, PPP1R10, SYNCRIP, LYSMD1, GSTM4, CDC42SE1, SLC6A17, TNIP1, CEP164, LRRN1, WDR82, TMEM127, HRH3, RAPGEF3, PLXNA4, PLA2G2F, SLC2A4, ARID2, LRRC4B,
RIMS4, CELSR2, CHD3, TOB2, ZSWIM5, ESRP2, BAMBI, CXCR1, RHOBTB2, WDR73, ZNRF2, TCF3, DNAJB1, CCDC88A, VSTM2L, DPH6, KATNBL1, RHOV, RUSC2, GPATCH8, PCIF1, FBXO41, EGLN1, ZNF333, BCORL1,
TRMT2B, CHST3, MARK4, IGSF3, GXYLT1, CUX1, CTNND1, STRN, WIZ, KPNA6, BTBD9, GRM7, CAMTA1, CDK5R1, CHMP7, TACR1, CLSPN, SUN2, THRA, PODNL1, KIF1C, UBFD1, NFIX, TOMM40, USF1,
RNF170, GPR137C, TTLL4, B3GAT3, TLX2, VPS39, SLC45A3, LMOD1, UPF1, CCDC184, RBM27, ZNFX1, LHX6, PEAR1, DCX, SYNGR1, RAB3B, FASTKD2, KIF3C, TBL1XR1, TRAF3, NDFIP1, POLR2F, SIPA1L3, PRR14L,
UNC13A, SYT11, SFXN5, IRS1, CNOT6L, RNF4, QRICH2, PEG10, STAMBP, KIAA0232, MRO, MDGA1, CPLX1, SLC28A3, CREBRF, PURB, SH3TC2, MICAL3, CBARP, RANBP10, GPR107, MTUS2, SOCS7, GTPBP1, LSAMP,
SPRY3, SRSF1, NDOR1, SHB, GATAD2B, FZD4, CBFA2T2, FMNL3, IRF4, AKT2
